# SOX2

Organism: Homo sapiens
Source: Enrichr library BioPlex 2017
Set type: proteins that physically interact with the named protein or belong to its complex
Resource: http://bioplex.hms.harvard.edu/

Genes (15):
- DDAH2 (DDAH family member 2, ADMA-independent)
- ENPP4 (ectonucleotide pyrophosphatase/phosphodiesterase 4)
- FAHD2A (fumarylacetoacetate hydrolase domain containing 2A)
- HIBCH (3-hydroxyisobutyryl-CoA hydrolase)
- OXSM (3-oxoacyl-ACP synthase, mitochondrial)
- PAK1 (p21 (RAC1) activated kinase 1)
- PAK2 (p21 (RAC1) activated kinase 2)
- PDLIM1 (PDZ and LIM domain 1)
- PLPBP (pyridoxal phosphate binding protein)
- PRTFDC1 (phosphoribosyl transferase domain containing 1)
- RBP1 (retinol binding protein 1)
- SCRN2 (secernin 2)
- SERPINB1 (serpin family B member 1)
- SOX14 (SRY-box transcription factor 14)
- SOX21 (SRY-box transcription factor 21)
